# PPARD (peroxisome proliferator activated receptor delta)

Organism: Homo sapiens
Source: RegNetwork

Targets (68):
ACADL, ACOX1, ACOX2, ACOX3, ANG, ANGPTL4, APOA1, BCL6, CAT, CCND1, CCND2, CPT1A, CPT1B, CPT1C, CPT2, CYP4A11, DUT, EP300, FABP3, FCER1A, GADD45A, GADD45B, GADD45G, HDAC1, HDAC2,
HDAC3, HDAC7, HSD11B1, HSD11B2, ILK, LIPA, LPL, MED1, MYB, MYC, NCOR1, NCOR2, NOL3, NR0B2, NRIP1, PDHA1, PDK4, PDPK1, PEBP1, PPARD, PRDX6, PROX1, RANBP9, RELA, RXRA,
RXRB, RXRG, SAT1, SCARB1, SCGB1D1, SEMA6B, SERPINE1, SMAD9, SOD1, SPEN, SRC, TIMP1, TXN, UBC, UCP1, UCP2, UCP3, VEGFA
